Set: Prazosin hydrochloride BOSS
Species: Homo sapiens
Database: Enrichr library DSigDB
Set type: genes related to a drug: targets, kinase assay hits, perturbation signatures and literature links
Resource: http://tanlab.ucdenver.edu/DSigDB/DSigDBv1.0/

Genes (35):
- ADRA1A (adrenoceptor alpha 1A)
- ISYNA1 (inositol-3-phosphate synthase 1)
- HTR4 (5-hydroxytryptamine receptor 4)
- CD52 (CD52 molecule)
- MDM4 (MDM4 regulator of p53)
- IL1B (interleukin 1 beta)
- ATP8A2 (ATPase phospholipid transporting 8A2)
- ACE (angiotensin I converting enzyme)
- MDM2 (MDM2 proto-oncogene)
- ABCG2 (ATP binding cassette subfamily G member 2 (JR blood group))
- NQO2 (N-ribosyldihydronicotinamide:quinone dehydrogenase 2)
- ABAT (4-aminobutyrate aminotransferase)
- TYRP1 (tyrosinase related protein 1)
- EPHB2 (EPH receptor B2)
- TDP1 (tyrosyl-DNA phosphodiesterase 1)
- MAOB (monoamine oxidase B)
- SLC25A20 (solute carrier family 25 member 20)
- GMNN (geminin DNA replication inhibitor)
- KDM4E (lysine demethylase 4E)
- CYP3A4 (cytochrome P450 family 3 subfamily A member 4)
- HSD17B10 (hydroxysteroid 17-beta dehydrogenase 10)
- SLC5A7 (solute carrier family 5 member 7)
- POLK (DNA polymerase kappa)
- GCH1 (GTP cyclohydrolase 1)
- RAD54L (RAD54 like)
- CDT1 (chromatin licensing and DNA replication factor 1)
- AGT (angiotensinogen)
- EDN1 (endothelin 1)
- MTNR1B (melatonin receptor 1B)
- ACIN1 (apoptotic chromatin condensation inducer 1)
- MCL1 (MCL1 apoptosis regulator, BCL2 family member)
- DDR2 (discoidin domain receptor tyrosine kinase 2)
- ATP1B1 (ATPase Na+/K+ transporting subunit beta 1)
- MAPK3 (mitogen-activated protein kinase 3)
- POMC (proopiomelanocortin)
